Disease: primary ciliary dyskinesia 26
Species: Rattus norvegicus
Database: Rat Genome Database disease ontology annotations
Description: A primary ciliary dyskinesia that is characterized by autosomal recessive inheritance with inner and outer dynein arm defect, neonatal respiratory distress, recurrent upper and lower airway disease, bronchiectasis, and variable occurence of laterality defects and has material basis in homozygous or compound heterozygous mutation in the C21ORF59 gene on chromosome 21q22.
Identifier: DOID:0110627
Synonyms: CFAP298-RELATED DISORDERS; CILD26; primary ciliary dyskinesia 26 with or without situs inversus
Parent terms: is a primary ciliary dyskinesia
Evidence codes: ISO sequence orthology

Genes annotated directly (1):
- Cfap298 (cilia and flagella associated protein 298): ISO from OMIM
